Relations of Homo sapiens SUZ12 in MSigDB transcription factor motif sets, through Pathway Commons

SUZ12 has its expression controlled by LEF1.